SNURF (Homo sapiens): relations recorded in curated interaction databases

SNURF interacts with APP (BioGRID) [PMID 21832049]; DAPK1 (IntAct/BioGRID) [PMID 29513927]; FXR1 (IntAct/BioGRID) [PMID 21653829]; LARP7 (BioGRID) [PMID 26725010]; RIOK1 (BioGRID) [PMID 21081503]; SRPK2 (IntAct/BioGRID) [PMID 23602568]; UBE2D1 (IntAct) [PMID 19690564]; UBE2D2 (IntAct) [PMID 19690564]; UBE2D3 (IntAct) [PMID 19690564]; UBE2D4 (IntAct) [PMID 19690564]; UBE2L6 (IntAct) [PMID 19690564]; UBE2T (IntAct) [PMID 19690564]; UBE2W (IntAct) [PMID 19690564].